Organism: Macaca mulatta
Source: Gene Ontology annotations
Aspect: biological process
Evidence codes: IBA biological aspect of ancestor; IEA electronic annotation

Genes annotated directly (1):
- EFL1 (elongation factor like GTPase 1): involved in, IBA; IEA

Genes annotated directly: involved in, IEA (5):
C1QBP DDX3X EIF6 SBDS ZNF574

Further genes annotated to more specific terms (3):
- XRCC5 (X-ray repair cross complementing 5)
- PRKDC (protein kinase, DNA-activated, catalytic subunit)
- ABT1 (activator of basal transcription 1)

GO term: cytosolic ribosome assembly
The aggregation, arrangement and bonding together of the large and small ribosomal subunits into a functional cytosolic ribosome. Distinct stages of this process take place first in the nucleolus, then in the nucleus and finally in the cytosol.
Identifier: GO:0042256
Synonyms: mature ribosome assembly
Parent terms: is a ribosome assembly
Child terms with annotated genes: cytosolic small ribosomal subunit assembly (3)
